GOBP_ENUCLEATE_ERYTHROCYTE_DIFFERENTIATION
Homo sapiens, MSigDB 2026.2.Hs, GO biological process

enucleate erythrocyte differentiation

Exact source: GO:0043353

Members (6):
CEBPG, ID2, NEMP1, PLEK2, TRIM58, TSPO2
